Signature: Colon_Dessein10_744genes
Species: Homo sapiens
Database: GeneSigDB
Description: Supplemental Table 1. Up-regulated genes (fold-change>2) in the invasive 5M21 and 5F7 cells versus the non-invasive 5F31 cells and their corresponding GenBank accession numbers
Tissue: Colon
Study organism: Human
Platform: Agilent_HumanGenome
Source paper: PMID 20460542, SuppTable11

Genes (695):
AADAC, ABCA2, ABCC2, ABCC3, ABCC5, ABCC6P2, ABCC8, ABLIM1, AC022415.5, AC104650.1, ACADSB, ACAT1, ACSM3, ADA, ADAM28, ADAMTS13, ADAMTS6, ADAMTSL5, ADAT2, ADGRL1, ADRA2A, AFF1, AGAP4, AGPAT4, AGPAT5,
AGR3, AGT, AHCTF1, AHNAK2, AHSA2P, AKAP7, AKR1B1, AKR1B10, AKR1C1, AL359075.1, AL360181.1, ALG11, AMT, ANG, ANKAR, ANKRA2, ANKRD20A2P, ANKRD23, ANKS4B, ANXA10, AOC1, AQP6, AQP7, ARAP3, ARC,
AREG, ARHGEF37, ARHGEF9, ARID4B, ARL4A, ARMCX3, ARRDC4, ARSD, ARSL, ASCL2, ASIC1, ASPHD1, ASTE1, ASTN2, ATE1, ATG16L2, ATG3, ATP11B, ATP1B1, ATP7B, ATP8B2, ATRX, ATXN1, B4GALT4, BAIAP2L2,
BAMBI, BBS5, BCAS1, BCCIP, BCL2L14, BCOR, BICRAL, BLVRA, BMF, BMS1, BPHL, BPTF, BRWD1, BTBD7, BTG2, BTNL2, CA2, CA5B, CABLES2, CACNB3, CAPN10, CAPN13, CAPN9, CARNS1, CBLB,
CCDC14, CCDC191, CCDC24, CCDC50, CCDC78, CCDC88B, CCNL1, CD44, CD99, CDC42BPB, CDCA7, CDH3, CDRT4, CDV3, CELSR2, CEMIP, CEMIP2, CENPF, CEP126, CEP170, CEP63, CHRD, CKB, CLDN23, CLDND1,
CLK1, CLU, CNBP, CNKSR3, CNTNAP2, COL18A1, COL27A1, COL9A3, COX17, CPOX, CRYGS, CRYM, CTSE, CTSL, CTSV, CUL9, CUTC, CXCR4, CYP1B1, CYP2B6, D2HGDH, DAND5, DAPK2, DBN1, DCAF6,
DDC, DDR1, DDX5, DENND11, DEPTOR, DGKD, DHRS7, DIDO1, DIP2C, DLG1, DLG5, DLX4, DMTN, DNAH2, DNAJB11, DNAJC13, DNAJC19, DPEP1, DPP4, DQX1, DSP, DST, DUSP8, DVL3, DYNC2LI1,
DZIP3, ECHDC2, ECI2, ECT2, EDA, EEF1A2, EFNA1, EGFL7, EIF2S3, EIF4A2, ELFN2, ENAH, ENPP5, EPAS1, EPB41L2, EPHB2, EPHB3, EPHX2, EPOR, ERICH1, EVL, F5, FABP6, FAM107B, FAM117A,
FAM43A, FAM43B, FAM89A, FAM90A1, FBXO25, FCGBP, FDFT1, FGFR2, FGFR3, FHIP2B, FILIP1L, FMNL2, FMOD, FNBP1, FOLR1, FOS, FOXA2, FOXP1, FOXP4, FSCN1, FXR1, FZD2, G0S2, GAL3ST1, GALNT12,
GALNT6, GAMT, GAS2L1, GBP2, GCKR, GCNT2, GFM1, GGT6, GIGYF1, GJC2, GMNN, GNAI1, GNAZ, GOLGA8B, GOLGB1, GPC1, GPC2, GPC4, GPRASP1, GPRASP2, GRAMD4, GRB10, GSDMB, GSK3B, GSN,
GSTA4, GSTT2, GTF2E1, H3-3A, H3-3B, HAS3, HEATR5B, HELZ, HEPH, HGD, HHAT, HIPK2, HIVEP3, HK2, HKDC1, HMBOX1, HMGCS1, HMGCS2, HNRNPA3, HNRNPU, HOXA9, HOXB5, HPS1, HPS3, HR,
HSD17B2, HSD17B7, HSPBAP1, ICE2, IDH1, IDH2, IDI1, IFT172, IFT27, IFT54, IFT80, IGF2BP2, IGFBP2, IL10RA, IL11RA, IL13RA1, IL17RD, IL1RAP, IMPDH1, INPP5F, IQCB1, IQCN, IQSEC1, ITGA7, ITPR3,
ITSN2, JAG1, JAG2, KAT2B, KAT6B, KBTBD11, KCNN4, KCNQ1, KCTD12, KDM5B, KHK, KIDINS220, KIF13A, KIF13B, KIFC2, KLF13, KLF2, KLHDC9, KLHL24, KLHL5, KLHL7, KLK1, KRCC1, KREMEN2, L3MBTL1,
LAMB1, LAMB2, LARGE2, LGALS2, LGR4, LIMK2, LIMS2, LIPH, LIPT1, LONRF2, LPGAT1, LPIN1, LPP, LRP1, LRP5L, LRRC23, LRRC27, LSG1, LSS, LTB, LUC7L3, LYST, MAGEF1, MAMDC4, MAOA,
MAP3K13, MBIP, MBNL1, MBTPS2, MCAM, MCCC1, MCEE, MDC1, MDM4, MECOM, MEGF6, MEGF9, MELTF, MEX3B, MFN1, MFNG, MFSD1, MIA3, MICAL2, MINPP1, MIX23, MKI67, MLF1, MLPH, MLXIP,
MLXIPL, MMP28, MPC2, MPP3, MRPL3, MRPL43, MRPS26, MST1, MTARC1, MTARC2, MUC1, MUC13, MUC5AC, MYADM, MYEF2, MYLK, MYNN, MYO10, MYO15B, NAA50, NAV1, NCBP2, NCS1, NDUFB5, NEIL1,
NEK2, NEK3, NEO1, NHERF4, NIT2, NLRP3, NMD3, NOLC1, NOS3, NOSTRIN, NOTCH1, NOXA1, NPDC1, NPHP1, NPHP3, NPR2, NR0B2, NRBP2, NTSR1, NUAK1, NUCB2, NUCLEOLIN, NUDT1, NUDT13, NUDT16,
NUPR1, OAT, OBSCN, OGA, OPA1, OSGEPL1, OTULINL, P3H2, PACSIN1, PALD1, PALLD, PALM, PAPSS2, PAQR8, PARD3B, PBX4, PCDHGA2, PCDHGA8, PCED1B, PCNP, PCNX2, PCSK4, PCSK9, PDCD4, PDE4A,
PDGFA, PDIA5, PDZK1, PFKFB2, PGAP1, PGPEP1, PHC3, PHF20L1, PIGX, PIGZ, PIK3C2B, PIK3CA, PIK3R4, PILRB, PKIB, PLAAT3, PLCB4, PLEKHA6, PLIN5, PLXNA1, PLXNA2, PLXND1, PNN, PNPLA7, POGLUT1,
POLQ, POLR2H, POLR3GL, PON2, POU2AF1, PPFIBP2, PPP1R1B, PPP2R5C, PPRC1, PRIMPOL, PRKCA, PRODH, PROM1, PROM2, PROS1, PRP4K, PRRT2, PSD3, PSORS1C1, PTGER4, PTPRM, QTRT2, RAB11FIP4, RAB1A, RAB26,
RAB27A, RAB32, RAB40A, RAB40B, RABL3, RANBP1, RASAL1, RBM41, RCN1, RCOR3, REEP6, REG4, REPS2, RFC4, RIN2, RIOX2, RNASE4, RNF130, RNF135, RNF208, RNF44, ROBO3, RPAIN, RPL22L1, RPL35A,
RSPH1, RSRC1, RTN4R, RYK, SACK1E, SAT2, SCD, SDCCAG8, SDR16C5, SEC16A, SEC22A, SEC31B, SEC62, SELENBP1, SELENON, SEMA4G, SENP2, SENP7, SEZ6L2, SGSH, SH2B3, SH3PXD2A, SH3PXD2B, SHTN1, SIDT2,
SIM2, SIPA1L2, SIRT5, SKIL, SLC12A2, SLC12A8, SLC23A2, SLC23A3, SLC24A1, SLC25A16, SLC25A27, SLC26A11, SLC26A9, SLC27A1, SLC2A6, SLC35A1, SLC39A5, SLC3A1, SLC49A4, SLC5A1, SLCO3A1, SLK, SLTM, SMC1A, SMC3,
SNAPC5, SNN, SNTA1, SNX10, SNX25, SNX4, SOD3, SORBS2, SORBS3, SOX12, SOX8, SPEF2, SPTBN1, SQLE, SRCIN1, SRRM2, ST6GAL1, ST6GALNAC1, STEAP3, STX1A, STXBP4, SULT1A2, SYT13, SYTL2, TACC1,
TACC2, TARBP1, TARS3, TAS2R14, TATDN3, TBXAS1, TCEA3, TCEAL4, TCEAL9, TCF7L2, TCTN1, TEP1, TERT, TFCP2L1, THBS3, THOC2, THRA, THSD1, TIA1, TMC5, TMC7, TMCC1, TMEM141, TMEM14A, TMEM168,
TMEM38A, TMEM39A, TMEM98, TNFRSF11A, TNFRSF11B, TNFRSF6B, TNNI3, TNNT1, TNRC6B, TOMM70, TOPBP1, TOX3, TP53I11, TP53INP1, TPM1, TPMT, TPRG1, TRAF5, TRAM2, TRERF1, TSC22D2, TSPAN8, TTLL3, TTR, TWNK,
TXN, TXNIP, UAP1L1, UBA5, ULK1, UMPS, UNC5CL, UPF2, USF3, USP13, USP54, USP9X, VIL1, WDR11, WDR26, WDR53, WDR5B, WDR91, XIST, YEATS2, YPEL1, ZBTB20, ZBTB4, ZC4H2, ZDHHC23,
ZDHHC6, ZFHX3, ZHX1, ZNF138, ZNF148, ZNF177, ZNF197, ZNF219, ZNF334, ZNF462, ZNF493, ZNF514, ZNF532, ZNF573, ZNF618, ZNF639, ZNF700, ZNF830, ZNF91, ZXDC
